otic vesicle development
Homo sapiens, Gene Ontology annotations

The process whose specific outcome is the progression of the otic vesicle over time, from its formation to the mature structure. The otic vesicle is a transient embryonic structure formed during development of the vertebrate inner ear.

Identifier: GO:0071599
Parent terms: is a sensory organ development; is a tube development; is a inner ear development; is a epithelium development
Child terms with annotated genes: otic vesicle morphogenesis (5)
Aspect: biological process
Evidence codes: IEA electronic annotation; IEP expression pattern

Genes annotated directly (3):
- COL2A1 (collagen type II alpha 1 chain): involved in, IEA
- PAX8 (paired box 8): involved in, IEP PMID:15494458
- SOX9 (SRY-box transcription factor 9): involved in, IEA

Further genes annotated to more specific terms (4):
FGFR2, TCAP, CEP290, PROX1
